ZNF641
Homo sapiens, miEAA, NPInter mature

microRNAs (21):
hsa-miR-3157-5p, hsa-miR-582-3p, hsa-miR-1323, hsa-miR-548o-3p, hsa-miR-616-3p, hsa-miR-373-3p, hsa-miR-3167, hsa-miR-4279, hsa-miR-1246, hsa-miR-526b-3p, hsa-miR-302b-3p, hsa-miR-876-3p, hsa-miR-141-3p, hsa-miR-770-5p, hsa-miR-205-3p, hsa-miR-33a-3p, hsa-miR-4287, hsa-miR-2115-3p, hsa-miR-888-3p, hsa-miR-302d-3p, hsa-miR-624-3p
